# POU2F1

Organism: Homo sapiens
Source: miEAA, TransmiR Transcription factors precursor

microRNAs (6):
hsa-let-7g hsa-mir-4485 hsa-mir-451a hsa-mir-542 hsa-mir-6765 hsa-mir-7107
